Organism: Homo sapiens
Source: Harmonizome dataset GO Molecular Function Annotations 2023
Set type: molecular function
Association: gene-molecular function associations from curated gene annotations
Measurement: association by literature curation

Genes (226):
RASIP1, GCC1, BICDL1, SPHK2, ENO1, AP3M1, DOCK7, BIRC5, SGSM3, SGSM1, RRAGD, RINL, FGD6, CHM, RIN1, PAK2, FGD4, BECN1, WHAMM, ATG16L1, RASA1, MYO5B, TBC1D7, HPS6, ULK1,
SGSM2, WASF1, WHR1, PDE6D, CHML, CCDC186, RTKN, MARCHF5, RANGAP1, STRN3, RABGAP1, OCRL, MLPH, RAB3GAP2, RAB3GAP1, WAS, PEX5L, RUSC2, IQGAP1, ATG14, EVI5, NOX1, YBX3, RAPGEF4, RAP1GAP,
ASB15, UNC13B, MYO5A, RRAGB, DOCK3, AKAP13, MAPKAP1, BICD2, RGP1, NDRG1, CIMAP3, CIB1, MICALL1, DMXL2, RNF152, NOXA1, TBC1D20, RANBP2, RABGAP1L, PKN1, TBC1D21, RNF41, USP33, PLEKHG3, RILPL1,
PLEKHG1, LZTR1, CDC42EP4, DENND5B, NCKAP1, RABGEF1, RALBP1, EPS8, GARRE1, RILPL2, GNB2, RIN2, LCP1, C9orf72, EHD1, XPO5, PPP6R1, CDC42EP3, RAB8A, USP6NL, KCTD13, GOLGA4, DNM1L, EPRS1, DOCK4,
STOML2, GNB3, KNTC1, DVL3, CDKL5, UNC13D, LRRK2, GIT1, RRAGC, PLCE1, TSC2, FGD3, CDC42EP1, MTSS2, SPTBN1, TNFAIP1, ALS2CL, FLNA, PLEKHG2, RABGGTB, RAB11FIP3, ANKRD27, RABGGTA, BRK1, ARHGEF2,
DENND10, BICD1, GNB1, FGD5, RAPGEF6, PARD6A, DENND5A, YBX1, RANBP9, MEGF9, DOCK1, TBC1D30, PIH1D2, RADIL, RAF1, IARS1, RIC1, LAMTOR1, MYO1C, IQGAP2, VPS9D1, RILP, EXOC2, SORL1, ABI2,
ARHGEF16, RCC1, IFT20, ALS2, GCC2, TMEM127, TNPO3, GGA1, KIF3A, AMBRA1, DOCK2, SIKE1, FMNL1, DAPK3, NPC1L1, GAPVD1, RCC2, PAK1, BNIP3, ERC1, CDC42EP5, ARFIP2, GGA3, MYCBP2, DENND10P1,
GIT2, KIF3B, GOLGA5, RAB11FIP4, SF3B4, BRAF, ATP6AP1, SRGAP3, DOCK5, RHOH, ABCA1, GGA2, FGD1, CYFIP1, AP1G1, RANBP1, SOD1, EXPH5, ANKFY1, C15orf62, RHOBTB3, ARHGDIB, CYRIB, EXOC5, RGPD8,
MRAP, LSM2, AIMP1, EVI5L, XPO4, RAB29, FNBP1L, PEX5, HPS4, NGFR, TRIOBP, EXOC8, CAV1, RIN3, ARHGAP1, RAB34, CDC42EP2, MYO9B, RANGRF, PICALM, HSP90AA1, TRIP11, RIMS1, HACE1, SH3BP4,
NUTF2

Gene set: GTPase binding
Interacting selectively and non-covalently with a GTPase, any enzyme that catalyzes the hydrolysis of GTP. (Gene Ontology, GO_0051020)
Link: http://amigo.geneontology.org/amigo/term/GO:0051020
